aspartic-type endopeptidase activity
Xenopus laevis, Gene Ontology annotations

Catalysis of the hydrolysis of internal, alpha-peptide bonds in a polypeptide chain by a mechanism in which a water molecule bound by the side chains of aspartic residues at the active center acts as a nucleophile.

Identifier: GO:0004190
Synonyms: aspartic endopeptidase activity
Parent terms: is a endopeptidase activity; is a aspartic-type peptidase activity
Child terms with annotated genes: aspartic endopeptidase activity, intramembrane cleaving (10)
Aspect: molecular function
Evidence codes: IDA direct assay; IEA electronic annotation; ISS sequence or structural similarity

Genes annotated directly (3):
- ctse.L (cathepsin E L homeolog): enables, IDA PMID:14561724; IEA
- ddi2.L (DNA damage inducible 1 homolog 2 L homeolog): enables, IEA; ISS PMID:27528193
- ctse.S (cathepsin E S homeolog): enables, IEA; ISS

Genes annotated directly: enables, IEA (15):
bace1.L, bace1.S, bace2.L, bace2.S, ctsd.S, ddi2.S, napsa.L, nrip3l.L, nrip3l.S, pga4.L, pgc.S, psen1.L, psen2.L, psen2.S, XB964428.S

Further genes annotated to more specific terms (7):
- sppl2a.S (signal peptide peptidase like 2A S homeolog)
- hm13.S (histocompatibility (minor) 13 S homeolog)
- sppl3.S (signal peptide peptidase like 3 S homeolog)
- hm13.L (histocompatibility (minor) 13 L homeolog)
- sppl2a.L (signal peptide peptidase like 2A L homeolog)
- sppl2b.S (signal peptide peptidase like 2B S homeolog)
- sppl3.L (signal peptide peptidase like 3 L homeolog)
